# neutrophil mediated immunity

Organism: Xenopus tropicalis
Source: Gene Ontology annotations
Aspect: biological process
Evidence codes: ISS sequence or structural similarity

Any process involved in the carrying out of an immune response by a neutrophil.

Genes annotated directly (1):
- jagn1 (jagunal homolog 1): acts upstream of or within, ISS

Identifier: GO:0002446
Parent terms: is a myeloid leukocyte mediated immunity
